GO term: negative regulation of circadian rhythm
Species: Homo sapiens
Database: Gene Ontology annotations
Description: Any process that stops, prevents, or reduces the frequency, rate or extent of a circadian rhythm behavior.
Identifier: GO:0042754
Synonyms: down regulation of circadian rhythm; down-regulation of circadian rhythm; downregulation of circadian rhythm
Parent terms: is a regulation of circadian rhythm; is a negative regulation of biological process
Regulates: negatively regulates circadian rhythm
Child terms with annotated genes: negative regulation of circadian sleep/wake cycle, sleep (5)
Aspect: biological process
Evidence codes: IBA biological aspect of ancestor; IDA direct assay; IEA electronic annotation; IMP mutant phenotype; ISS sequence or structural similarity; NAS non-traceable author statement

Genes annotated directly (8):
- CIPC (CLOCK interacting pacemaker): involved in, IEA; ISS
- CRY1 (cryptochrome circadian regulator 1): involved in, ISS; IEA
- CRY2 (cryptochrome circadian regulator 2): involved in, NAS PMID:20840750; ISS; IEA
- PASD1 (PAS domain containing repressor 1): involved in, IDA PMID:25936801; IBA
- PER2 (period circadian regulator 2): involved in, NAS PMID:20840750; ISS
- PIWIL2 (piwi like RNA-mediated gene silencing 2): involved in, IMP PMID:28903391; IEA
- SFPQ (splicing factor proline and glutamine rich): involved in, ISS; IEA
- SIN3A (SIN3 transcription regulator family member A): involved in, ISS; IEA

Complexes and other annotated entities (1):
- CRY2-PER2 complex: involved in, NAS PMID:20840750

Further genes annotated to more specific terms (5):
PTGER1, DRD2, CRH, ADORA1, GHRL
